Drug targets in DrugBank (Homo sapiens), drug, status and target genes

N-(2-METHOXYETHYL)-4-({4-[2-METHYL-1-(1-METHYLETHYL)-1H-IMIDAZOL-5-YL]PYRIMIDIN-2-YL}AMINO)BENZENESULFONAMIDE (experimental): CDK2
N-(4-sulfamoylphenyl)-1H-indazole-3-carboxamide (experimental): CDK2
N-(4-{[(3S)-3-(dimethylamino)pyrrolidin-1-yl]carbonyl}phenyl)-5-fluoro-4-[2-methyl-1-(1-methylethyl)-1H-imidazol-5-yl]pyrimidin-2-amine (experimental): CDK2
N-(5-Cyclopropyl-1h-Pyrazol-3-Yl)Benzamide (experimental): CDK2
N-(5-Isopropyl-thiazol-2-YL)-2-pyridin-3-YL-acetamide (experimental): CDK2
N-Methyl-4-{[(2-oxo-1,2-dihydro-3H-indol-3-ylidene)methyl]amino}benzenesulfonamide (experimental): CDK2
N-[4-(2-Methylimidazo[1,2-a]Pyridin-3-Yl)-2-Pyrimidinyl]Acetamide (experimental): CDK2
N-[5-(1,1-DIOXIDOISOTHIAZOLIDIN-2-YL)-1H-INDAZOL-3-YL]-2-(4-PIPERIDIN-1-YLPHENYL)ACETAMIDE (experimental): CDK2
N-methyl-{4-[2-(7-oxo-6,7-dihydro-8H-[1,3]thiazolo[5,4-e]indol-8-ylidene)hydrazino]phenyl}methanesulfonamide (experimental): CDK2
N-phenyl-1H-pyrazole-3-carboxamide (experimental): CDK2
OLOMOUCINE II (experimental): CDK2
PHENYLAMINOIMIDAZO(1,2-ALPHA)PYRIDINE (experimental): CDK2
TRIAZOLOPYRIMIDINE (experimental): CDK2
[2-Amino-6-(2,6-Difluoro-Benzoyl)-Imidazo[1,2-a]Pyridin-3-Yl]-Phenyl-Methanone (experimental): CDK2
{[(2,6-difluorophenyl)carbonyl]amino}-N-(4-fluorophenyl)-1H-pyrazole-3-carboxamide (experimental): CDK2
Voruciclib (status not stated): CDK4
6-PHENYL[5H]PYRROLO[2,3-B]PYRAZINE (experimental): CDK5, CDK5R1
Alsterpaullone (experimental): CDK5, GSK3B, CDK1, CDK2
Alvocidib (experimental): CDK5, PYGL, CDK8, PYGB, CDK1, CDK9, CDK6, PYGM, CDK7, CDK4, CDK2, EGFR
Hymenialdisine (experimental): CDK5, CDK1, CDK2
Indirubin-3'-monoxime (experimental): CDK5, CDK5R1, GSK3B, CDK1, AHR, CDK2
Olomoucine (experimental): CDK5, MAPK1, CDK1, CDK2
Purvalanol (experimental): CDK5, MAPK1, MAPK3, ADRB3, CDK1, SRPK2, CDK4, CDK2
SU9516 (experimental): CDK5, CDK1, CDK2
Trilaciclib (approved): CDK5, CDK9, CDK6, CDK7, CDK4, CDK2
(2S)-2-({6-[(3-Amino-5-chlorophenyl)amino]-9-isopropyl-9H-purin-2-yl}amino)-3-methyl-1-butanol (experimental): CDK6
Abemaciclib (approved): CDK6, CDK4
Lerociclib (status not stated): CDK6, CDK4
Palbociclib (approved): CDK6, CDK4
Ribociclib (approved): CDK6, CDK4
Samuraciclib (status not stated): CDK7
SEL120-34A free base (status not stated): CDK8, CDK19
CYC-065 (status not stated): CDK9, CDK2
TP-1287 (status not stated): CDK9
Zemirciclib (status not stated): CDK9
Zotiraciclib (status not stated): CDK9, LCK, FYN, CDK2
Technetium Tc-99m arcitumomab (experimental): CEACAM1
Labetuzumab (status not stated): CEACAM5
S-[(1-Hydroxy-2,2,5,5-tetramethyl-2,5-dihydro-1H-pyrrol-3-yl)methyl] methanesulfonothioate (experimental): CEACAM5, EIF4E
(2-BROMOETHYL)(2-'FORMYL-4'-AMINOPHENYL) ACETATE (experimental): CELA1
